# Conjugated Estrogens

Organism: Homo sapiens
Source: Harmonizome dataset DrugBank Drug Targets
Set type: drug
Association: protein-drug associations by manual literature curation
Measurement: association by literature curation

Genes (25):
- ABCG2 (ATP binding cassette subfamily G member 2 (JR blood group))
- ABCC2 (ATP binding cassette subfamily C member 2)
- ABCC4 (ATP binding cassette subfamily C member 4 (PEL blood group))
- SLC22A11 (solute carrier family 22 member 11)
- ABCB1 (ATP binding cassette subfamily B member 1)
- SLC51B (SLC51 subunit beta)
- SLC22A8 (solute carrier family 22 member 8)
- SLCO3A1 (solute carrier organic anion transporter family member 3A1)
- ABCC3 (ATP binding cassette subfamily C member 3)
- ABCC1 (ATP binding cassette subfamily C member 1 (ABCC1 blood group))
- ESR1 (estrogen receptor 1)
- SLC10A1 (solute carrier family 10 member 1)
- ABCC11 (ATP binding cassette subfamily C member 11)
- COMT (catechol-O-methyltransferase)
- SLCO1B1 (solute carrier organic anion transporter family member 1B1)
- SLCO2B1 (solute carrier organic anion transporter family member 2B1)
- SLCO1A2 (solute carrier organic anion transporter family member 1A2)
- CYP1A2 (cytochrome P450 family 1 subfamily A member 2)
- SLC51A (solute carrier family 51 member A)
- CYP3A4 (cytochrome P450 family 3 subfamily A member 4)
- SLC22A6 (solute carrier family 22 member 6)
- SLCO1C1 (solute carrier organic anion transporter family member 1C1)
- SLCO4A1 (solute carrier organic anion transporter family member 4A1)
- SLC22A10 (solute carrier family 22 member 10 (gene/pseudogene))
- SLCO1B3 (solute carrier organic anion transporter family member 1B3)

Link: http://www.drugbank.ca/drugs/DB00286
